# GOCC_ACROSOMAL_VESICLE

Organism: Mus musculus
Source: MSigDB 2026.2.Mm, GO cellular component

acrosomal vesicle

Members (241):
Abcc9, Abcg2, Abhd2, Ace3, Acr, Acrbp, Acrv1, Actl7a, Actl9, Actrt1, Adam15, Adam2, Adcy3, Akap3, Arc, Arl13b, Arsa, Atp6v0a2, Atp6v1e2, Atp8a2, Atp8b3, Atp8b5, Bbs9, Bmf, Bsg,
Cabs1, Calcr, Calr, Capn11, Capza3, Catsper3, Catsper4, Cav1, Cav2, Ccdc136, Ccdc62, Ccdc91, Cct6a, Cd46, Cdc42, Cep131, Cfap119, Cfap65, Cimip4, Clk3, Clpsl2, Cox5b, Cpap, Crcp, Creb3l4,
Csnk2a2, Ct55, Ctnna1, Ctsh, Cxadr, Cylc1, Cyp51, Cypt1, Dcst1, Dcst2, Dctn1, Dcxr, Defb22, Dkkl1, Dld, Dnajb3, Dpep3, Drd2, Dynlt4, Enkur, Eppin, Eqtn, Fabp9, Faf1, Fam170b,
Fam209, Fam220a, Flot2, Fndc3a, Fsip1, Glipr1l1, Gm14569, Gnal, Gnat3, Golga1, Gpx5, Hexb, Hip1, Hyal3, Hyal5, Ica1l, Ift20, Ift74, Ift88, Il4i1, Iqcf1, Iqcf4, Iqcf5, Iqub, Itga1,
Itgb1, Izumo1, Izumo3, Kcnj11, Kit, Klk1, Klk1b1, Klk1b11, Klk1b16, Klk1b21, Klk1b22, Klk1b24, Klk1b26, Klk1b27, Klk1b3, Klk1b4, Klk1b5, Klk1b8, Klk1b9, Knl1, Loxl1, Lrguk, Lrpprc, Ly6k, Lypd4,
Lyzl4, Lyzl6, Map4, Mfge8, Morn2, Morn3, Mroh2b, Mycbpap, Ncf2, Ndufb11, Notch1, Nsf, Nudt1, Omp, Osbp2, Pate4, Pcsk4, Pdia3, Pkdrej, Pla1a, Pla2g10, Plcz1, Pomt1, Ppfia3, Pramel1,
Prkaca, Prkg1, Prss37, Prss39, Prss40, Prss55, Rab11fip5, Rab2a, Rab2b, Rab3a, Rab6a, Racgap1, Rcbtb2, Reep6, Rnd2, Rp2, Rpap3, Sbds, Scnn1a, Semg1, Septin12, Septin14, Serpina5, Sh3gl3, Skil,
Slc2a3, Slc8a3, Slc9a8, Slirp, Slxl1, Snapin, Spaca1, Spaca3, Spaca4, Spaca5, Spaca6, Spaca7, Spaca7b, Spaca9, Spag11a, Spag17, Spag6l, Spag8, Spam1, Spata1, Spata16, Spata31, Spesp1, Spink2, Srpk2,
Ssh2, Ssx2ip, Stk31, Stx1a, Sugt1, Sun1, Sv2b, Svs3a, Syt8, Tbc1d21, Tbxa2r, Tcp1, Tcp11, Tcp11x2, Tekt3, Tex101, Tex22, Tmco2, Tmem190, Tmem210, Tmem225, Tmem95, Tmprss12, Trim36, Trip11,
Try5, Tsks, Tssk1, Tssk2, Tssk4, Tuba8, Txndc8, Usp8, Vdac2, Vezt, Vps13b, Vps37a, Wbp11, Zp3r, Zpbp, Zpbp2

Exact source: GO:0001669
